Set: 17823238-TableS5
Species: Homo sapiens
Database: Harmonizome dataset GeneSigDB Published Gene Signatures
Study: PMID:17823238
Link: http://genesigdb.org/genesigdb/signaturedetail.jsp?signatureId=17823238-TableS5
Set type: PubMedID
Association: gene-PubMedID associations by PubMedID of publication reporting gene signature
Measurement: association by data aggregation

Genes (463):
PPFIA3, ASGR2, OR51A7, OR2AG2, ANTXR2, UTS2R, HTR1A, CD40, OR10V1, GPR143, OR51A2, GPR21, OR5A1, CHRNA9, OR51A10P, HTR5A, OPRM1, TACR2, TNFRSF17, IL17RA, GALR3, RXRG, OR6K3, GPR19, ADGRG5,
OR2T8, FSHR, CHRM2, ADGRG3, GPR32, CHRM1, OR10A4, NOTCH1, GPR155, OR56A3, OR6C65, KIR3DS1, PRLHR, ADRA1D, ADGRA2, PRLR, CHRM3, CMKLR2, QRFPR, GPR142, IL10RB, ACVR1B, OR2W3, ADGRG1, CNTFR,
GABRQ, CRLF3, GPR63, TLR1, OR5AQ1P, NPR1, OR10G4, AMFR, PTPRH, GPR3, GABRG2, TNFRSF14, GPR27, IL21R, MC3R, OR51B4, CCR2, OR1D5, GLRA2, ROR2, HTR1D, INSRR, HTR2A, RORC, PTPRCAP,
GPR132, TPRA1, OR4C46, GRIA3, LILRB1, IGF1R, OR11L1, KDR, IGF2R, SSTR1, HTR3E, GPR146, OR52D1, OR2T3, PSEN1, ERBB3, CHRNB2, TMED1, CSF2RB, NOTCH4, IL27RA, IFNLR1, ACVR2B, OR8D1, PGRMC2,
CRHR2, SIGMAR1, OR6S1, GPR37L1, LHCGR, FRZB, OR51V1, FFAR4, GABRP, GRIK5, ADORA1, OR14A16, HRH3, INSR, CALCR, TNFRSF12A, LGR5, TNFRSF6B, FZD8, ADRA2C, GRM7, GHR, CSF2RA, GABRA5, PTPRC,
PAFAH2, TIRAP, GPR150, MELK, OR5AP2, P2RX2, GPR12, AGER, FFAR2, ADGRD1, OR2B2, ADORA2A, FGFR4, KIR2DL3, ACVR2A, FAS, PSMG2, VIPR2, GRM3, PTPRF, RXFP3, PDGFRB, SECTM1, OR5D14, HTR3C,
ADIPOR2, PTPRO, ADGRG2, CHRNB1, MRGPRF, ROBO1, HTR2B, OR10G7, OR2B6, TNFRSF10B, AGTR2, OR13C8, P2RY14, GPR156, RAC1, OPRL1, TAAR2, ADIPOR1, CHRNA5, AR, OR1N1, IL5RA, TMEM147, NPR2, ADGRF2P,
ERBB2, P2RX7, DRD4, OR1A2, OR1F1, TLR8, RARA, GABRB2, IGFBP2, OR52K2, EDNRB, GFRA4, OR4X1, GNRHR2, MRGPRX4, OR5AR1, TNFRSF13C, PTPRG, OR4F15, FCRL3, KISS1R, IL13RA1, SLC52A2, IL17RB, OR10X1,
GPRC5C, ROR1, IL31RA, AXL, IL17RD, IFNGR2, ESRRG, OR51B2, P2RY8, LILRB4, OR2C3, GABRA6, OR6B2, OR4C13, GLRB, OR52A1, OR5P3, TNFRSF21, NLE1, LGR4, ARRB1, OR2D3, OR8U3, GABRA1, LILRA3,
OR10R3P, OR8H3, CRLF1, FZD10, ADGRV1, KLRG1, PKD1L3, GABRE, GABBR2, PTPRZ1, IL11RA, FZD6, OR6V1, OR5V1, NPTN, TNFRSF10C, LGR6, GPR50, OR2A20P, ANTXR1, CRHR1, ASGR1, ADRA1A, PTPRN2, EPOR,
OR6Q1, LPAR6, HRH2, GPR161, OR7D2, LDLR, GPBAR1, TRAF3, OR8B12, PTPRK, OR13C5, FZD1, GABRB1, CLEC11A, GPR68, RAMP1, OR1N2, THRB, HCAR1, NMUR1, OR4M2, CHRNA7, BRS3, P2RX1, CNR1,
HTR3A, GPR160, GRPR, FLT4, OR13C3, SFRP5, IL9R, ESRRA, GPR75, OR7E91P, BMPR1A, OR2H1, OR2Y1, KIR3DL1, OR11H4, LEPR, OR2T10, OR2AP1, OR4C3, GPRC5B, TNFRSF25, PTH2R, CXCR1, NPBWR1, ACKR3,
ADGRF3, TNFRSF11B, PTPRM, OR4D2, OR1M1, OR2Z1, OR6C4, OR1J4, FLT3, TEKT3, VIPR1, FZD9, FZD4, OR10J6P, ACVR1, GPR20, OR5P2, DRD5, GPR37, HTR4, GRIA4, LILRA5, PSEN2, OR1E2, OR52R1,
PILRB, IL2RG, RELT, MTNR1A, RFFL, OR4C6, TGFBR3, MCHR1, FZD2, IL1R1, GPR83, GFRA1, OR2J2, PILRA, RIPK1, OR5D18, OGFRL1, APLNR, PDGFRL, TSPO, OR5W2, OR1K1, P2RY13, NPFFR2, KLRC3,
THRA, TNFRSF19, CXCR4, CRLF2, ADGRL3, OR10AC1, XCR1, OR1A1, OXGR1, OR1J1, OR52W1, OR8B8, OR1I1, TEK, OR5L2, MC2R, CCR6, RORB, MERTK, OR4S1, OR52B2, OR56B4, RAMP2, LPAR5, RARG,
GPR108, IL15RA, OR6M1, BMPR2, FZD3, GCGR, GFRA2, HTR7, LPAR4, OR52E2, P2RY11, OR2B11, OGFR, OR4K2, OR6C3, GLRA1, IL17RE, CMTM1, OR2F1, OR4C45, RXRB, NTRK2, ADRA2A, OR13J1, FZD5,
CHRNB3, TSPOAP1, GABBR1, OR52E6, RXRA, GRM4, OR2D2, OR6N1, TLR9, KLRK1, RORA, IL4R, TNFRSF9, ADGRL1, PTPRS, TNFRSF8, OR52N2, GABRB3, ADRA2B, IFNGR1, TGFBR1, TLR10, CHRNE, OR52N1, FGFR3,
OR8B4, OR9A2, AVPR2, GRIN1, OPRK1, OR1L8, GPR25, NOTCH3, IL17RC, TNFRSF13B, OR1D2, CHRNA3, EDNRA, IFT57, ROBO4, PTPRT, EGFR, GALR2, OR2K2, GPR141, P2RX6, TNFRSF10D, PTCH1, PDGFRA, OR56B1,
ADGRL2, LILRA6, PGRMC1, IL10RA, OR5M8, TNFRSF1A, PPFIA1, OR51A4, PTPRA, OR2F2, PTPRU, PTPRN, TACR1
